GO term: nerve growth factor binding
Species: Mus musculus
Database: Gene Ontology annotations
Description: Binding to nerve growth factor (NGF).
Identifier: GO:0048406
Synonyms: beta-nerve growth factor binding; NGF binding
Parent terms: is a neurotrophin binding
Aspect: molecular function
Evidence codes: IBA biological aspect of ancestor; IDA direct assay; IEA electronic annotation; ISO sequence orthology; ISS sequence or structural similarity

Genes annotated directly (9):
- Furin (furin, paired basic amino acid cleaving enzyme): enables, IEA; ISO
- Pzp2 (PZP alpha-2-macroglobulin like 2): enables, ISO
- A2m (alpha-2-macroglobulin): enables, ISO
- Pcsk6 (proprotein convertase subtilisin/kexin type 6): enables, IEA; ISO
- Ntf3 (neurotrophin 3): enables, ISO
- Nradd (neurotrophin receptor associated death domain): enables, IBA
- Sort1 (sortilin 1): enables, IEA; ISO
- Ntrk1 (neurotrophic tyrosine kinase, receptor, type 1): enables, ISS; ISO; IEA
- Ngfr (nerve growth factor receptor (TNFR superfamily, member 16)): enables, IDA PMID:1317267; IBA; ISO; IEA
